Organism: Homo sapiens
Source: Harmonizome dataset GO Biological Process Annotations 2025
Set type: biological process
Association: gene-biological process associations from curated gene annotations
Measurement: association by literature curation

Genes (16):
NOLC1, SNAI2, PDCD6, TCOF1, PTPRC, KLHL12, PEF1, CDH2, SOX8, KBTBD8, CYP26C1, ARB2A, SHH, TAPT1, NRG1, WNT7A

Gene list: stem cell development
The process whose specific outcome is the progression of the stem cell over time, from its formation to the mature structure. Cell development does not include the steps involved in committing a cell to its specific fate. (Gene Ontology, GO_0048864)
Link: http://amigo.geneontology.org/amigo/term/GO:0048864
